narcolepsy
Mus musculus, Alliance of Genome Resources disease annotations

A sleep disorder that involves an excessive urge to sleep at inappropriate times, such as while at work.

Identifier: DOID:8986
Synonyms: Gelineau's Syndrome; Gelineau's syndromes; Gelineau Syndrome; Narcoleptic Syndrome; Narcoleptic Syndromes; paroxysmal sleep
Parent terms: is a recurrent hypersomnia
Child terms with annotated genes: autosomal dominant cerebellar ataxia, deafness and narcolepsy (1)
Evidence codes: IEA electronic annotation; TAS traceable author statement

Associated genes (10):
- Hcrtr2 (hypocretin (orexin) receptor 2): implicated, TAS (Hcrtr2<tm1Ywa>) PMID:12797957; TAS (Hcrtr2<tm1Tesc>) PMID:21368172
- Atxn3 (ataxin 3): implicated via orthology, IEA based on ATXN3 (Hsa)
- Mog (myelin oligodendrocyte glycoprotein): implicated via orthology, IEA based on MOG (Hsa)
- H2-Aa (histocompatibility 2, class II antigen A, alpha): implicated via orthology, IEA based on HLA-DQA1 (Hsa)
- H2-Ab1 (histocompatibility 2, class II antigen A, beta 1): implicated via orthology, IEA based on HLA-DQB1 (Hsa)
- Hcrt (hypocretin): marker via orthology, IEA based on HCRT (Hsa) | implicated, TAS (Hcrt<tm1Ywa>) PMID:10481909; TAS (Hcrt<tm1Ywa>) PMID:12797957
- Chkb (choline kinase beta): implicated via orthology, IEA based on CHKB (Hsa)
- Cd40lg (CD40 ligand): marker via orthology, IEA based on CD40LG (Hsa)
- H2-Eb2 (histocompatibility 2, class II antigen E beta2): implicated via orthology, IEA based on HLA-DRB1 (Hsa)
- H2-Eb1 (histocompatibility 2, class II antigen E beta): implicated via orthology, IEA based on HLA-DRB1 (Hsa)

Further genes annotated to more specific terms (1):
- Dnmt1 (DNA methyltransferase 1)
